# Large_Intestine-gut endothelial cell

Organism: Homo sapiens
Source: Harmonizome dataset Tabula Sapiens Gene-Cell Associations
Set type: cell type
Association: gene-cell type associations by differential expression of gene across cell types
Measurement: gene expression by RNA-seq

gut endothelial cell from large intestine associated with CL_0000131 (Tabula Sapiens)

Genes (100):
TTN PRPS2 TPM1 POPDC2 ABCA3 HACD1 CCL23 KHK EEF1A2 MMRN1 SLC8A1 CSTB RAB11FIP3 MYL4 ROM1 GATM TMEM38A BAMBI TXNDC5 SLC25A4 LAPTM4B AK4 PKIA OBSCN GSTM3
ABCG2 CRYAB FLNC NAV1 AKR1B1 PFKP FILIP1 EMC10 LPCAT1 ALPK3 CSF3 ALDH1B1 CMBL HRC S100P CRYL1 LRRK2 MADCAM1 BHMT2 ISYNA1 PPP1R12B GCHFR TMOD1 RYR2 SNTA1
ITGA8 TSPAN2 RNF152 SPINK1 FDX1 SERPINE1 FGF18 TMEM88 KBTBD11 SLC30A3 SERPINE2 RBM20 RELN PRICKLE1 SOX12 FN1 MDH1 NES ECHDC3 LRRC49 APOLD1 SC5D RAMP1 COL1A1 MUC12
NEXN PCDH7 MASP1 MYH11 PDLIM5 TET1 DENND5B CCDC80 BDH2 SHMT1 FRMD3 CCDC141 ALDH1A2 RXRG GIPC2 TPM2 CCL21 RND1 ICAM1 TESC TENM3 RIMKLA ACTA2 FTL MLF1
